Organism: Homo sapiens
Source: miEAA, miRBase Seed family mature

microRNAs (1):
hsa-miR-6732-3p

microRNA set: AACCCUG
